PMC3712200-584604.f1.pdf-6-MBNL2 MBNL2
Homo sapiens, Enrichr library Rummagene transcription factors

Study: PMC3712200
Set type: gene sets mined from supplementary tables of open-access papers
Resource: https://rummagene.com/

Genes (79):
ZNF735, H2AC25, RUMY3, ZNF722, NAALAD2, KCTD16, MTCL3, ULBP3, ULBP2, PLAU, ULK1, RHOF, SNORC, FYRD1, C1GALT1C1, ZNF506, OXR1, GREM2, VAV1, PDIK1L, BCAP29, EPN2, CHST7, POLI, IKBIP,
PODXL, WNT4, RUMY1, NLRC3, RUMY2, TM2D1, OR8H2, ULBP1, INPP4A, IL17B, CDSN, TNPO1, HINT3, TWSG1, RAP1GAP2, NT5E, OR8H1, RESF1, BGLAP, HSPA13, PCMTD1, OR7C1, DISP3, CWC27, CMPK1,
STAMBPL1, MPP3, OR8H3, RANGRF, AMN1, RUMY4, CD68, STX16, ZNF486, BBIP1, TRAPPC13, ZNF679, UBL3, SCG5, ARL6, BCL2A1, PAQR5, TUBE1, GKN2, SLC36A4, PYROXD1, CDH19, OR7C2, TMEM216, KYAT1,
ANAPC10, MTHFD2, EDEM1, RSL24D1
